Organism: Homo sapiens
Source: Rat Genome Database disease ontology annotations
Evidence codes: IAGP association of genotype and phenotype

Genes annotated directly (1):
- MYH11 (myosin heavy chain 11): IAGP from ClinVar; IAGP from OMIM; IAGP from ClinVar PMID:16199547; 3 more

Disease: Visceral Myopathy 2
Characterized by gastrointestinal symptoms resulting from intestinal dysmotility and paresis, including abdominal distention, pain, nausea, and vomiting. Caused by heterozygous mutation in the MYH11 gene on chromosome 16p13. (OMIM)
Identifier: DOID:9009175
Synonyms: VSCM2
Parent terms: is a Familial Visceral Myopathy
